osteosclerotic metaphyseal dysplasia
Xenopus tropicalis, Alliance of Genome Resources disease annotations

A metaphyseal dysplasia that is characterized by distinctive radiographic changes, including osteosclerosis localized predominantly to the metaphyses of the long bones and that has material basis in homozygous mutation in the LRRK1 gene on chromosome 15q26.

Identifier: DOID:0081111
Synonyms: LRRK1-RELATED CONDITION; OSMD
Parent terms: is a autosomal recessive disease; is a metaphyseal dysplasia; is a osteosclerosis; is a Muscle Hypotonia; is a Developmental Disabilities
Evidence codes: IEA electronic annotation

Associated genes (1):
- lrrk1 (leucine-rich repeat kinase 1): implicated via orthology, IEA based on LRRK1 (Hsa)
